abnormal basement membrane morphology
Mus musculus, Mouse Genome Informatics, Mammalian Phenotype annotations of single-gene genotypes

anomaly in the structure, organization and/or placement of the extracellular supportive tissue adjacent to the basal surface of the epithelia, including the epithelium of muscle cells, fat cells and Schwann cells; it is comprised of type IV collagen, laminin, and sulfated proteoglycans and other components and consists of two layers, the basal lamina and the lamina reticularis

Identifier: MP:0004272
Synonyms: abnormal basement lamina morphology
Parent terms: is a abnormal extracellular matrix morphology
Child terms with annotated genes: impaired basement membrane formation (11); abnormal basal lamina morphology (6); abnormal cochlear basement membrane morphology (2)

Genes whose perturbation gives this phenotype (26):
- Fras1 (Fraser extracellular matrix complex subunit 1): Fras1<bl>/Fras1<bl> PMID:12766769; Fras1<tm1Chpk>/Fras1<tm1Chpk> PMID:15623520
- Col13a1 (collagen, type XIII, alpha 1): Col13a1<tm1Pih>/Col13a1<tm1Pih> PMID:11583983
- Lama2 (laminin, alpha 2): Lama2<tm1Stk>/Lama2<tm1Stk> PMID:16127160; Lama2<dy>/Lama2<dy> PMID:1161034
- Pomgnt1 (protein O-linked mannose beta 1,2-N-acetylglucosaminyltransferase): Pomgnt1<Gt(OST179231)Lex>/Pomgnt1<Gt(OST179231)Lex> PMID:23454088
- Ilk (integrin linked kinase): Ilk<tm1Ref>/Ilk<tm1Ref> PMID:12670870
- Rtl1 (retrotransposon Gaglike 1): Rtl1<tm1Fuis>/Rtl1<+> PMID:18176565
- Nid1 (nidogen 1): Nid1<tm1Dong>/Nid1<tm1Dong> PMID:12480912
- Adgrg1 (adhesion G protein-coupled receptor G1): Adgrg1<tm1Lex>/Adgrg1<tm1Lex> PMID:19515912
- B4gat1 (beta-1,4-glucuronyltransferase 1): B4gat1<m1Ddg>/B4gat1<tm1(KOMP)Vlcg> PMID:23217742
- Col17a1 (collagen, type XVII, alpha 1): Col17a1<tm1Tiin>/Col17a1<tm1Tiin> PMID:25310407
- Spint1 (serine protease inhibitor, Kunitz type 1): Spint1<Gt(OST380474)Lex>/Spint1<Gt(OST380474)Lex> PMID:17174946
- Adtrp (androgen dependent TFPI regulating protein): Adtrp<tm1.1Clu>/Adtrp<tm1.1Clu> PMID:30571485
- Flrt3 (fibronectin leucine rich transmembrane protein 3): Flrt3<tm1Kln>/Flrt3<tm2Kln> PMID:19056886; Flrt3<tm2Kln>/Flrt3<tm2Kln> PMID:19056886
- Hspg2 (perlecan (heparan sulfate proteoglycan 2)): Hspg2<tm1Ref>/Hspg2<tm1Ref> PMID:16873583
- Mmp14 (matrix metallopeptidase 14 (membrane-inserted)): Mmp14<tm1Ski>/Mmp14<tm1Ski> PMID:20727881
- Crppa (CDP-L-ribitol pyrophosphorylase A): Crppa<m1Ddg>/Crppa<m1Ddg> PMID:23217742
- Col18a1 (collagen, type XVIII, alpha 1): Col18a1<tm1Hms>/Col18a1<tm1Hms> PMID:11927538; Col18a1<tm1Hms>/Col18a1<tm1Hms> PMID:15254016
- Pdgfrb (platelet derived growth factor receptor, beta polypeptide): Pdgfrb<redeye>/Pdgfrb<redeye> PMID:23633653
- Col4a1 (collagen, type IV, alpha 1): Col4a1<deltaex40>/Col4a1<+> PMID:16598045
- Gt(ROSA)26Sor (gene trap ROSA 26, Philippe Soriano): Gt(ROSA)26Sor<tm407(H1/tetO-RNAi:Large)Arte>/Gt(ROSA)26Sor<+> PMID:24132234
- Slc31a1 (solute carrier family 31, member 1): Slc31a1<tm1Jgt>/Slc31a1<tm1Jgt> PMID:11391004
- Foxc1 (forkhead box C1): Foxc1<hith>/Foxc1<hith> PMID:17715063
- Knk: Knk/Knk PMID:19877283
- Itga6 (integrin alpha 6): Itga6<tm1Egl>/Itga6<tm1Egl> PMID:16873583
- Lamc1 (laminin, gamma 1): Lamc1<tm1Umr>/Lamc1<tm1Umr> PMID:12015298; Lamc1<tm1Umr>/Lamc1<tm1Umr> PMID:12122064; Lamc1<tm1Strl>/Lamc1<tm1.2Strl> PMID:22767514
- Cav2 (caveolin 2): Cav2<tm1Mls>/Cav2<tm1Mls> PMID:11884617

Further genes annotated to more specific terms (15):
- Fktn (fukutin)
- Reck (reversion-inducing-cysteine-rich protein with kazal motifs)
- Gas2 (growth arrest specific 2)
- Col4a3 (collagen, type IV, alpha 3)
- Itgb8 (integrin beta 8)
- Ctnnal1 (catenin alpha like 1)
- Lama4 (laminin, alpha 4)
- P4ha1 (procollagen-proline, 2-oxoglutarate 4-dioxygenase (proline 4-hydroxylase), alpha 1 polypeptide)
- Pomgnt2 (protein O-linked mannose beta 1,4-N-acetylglucosaminyltransferase 2)
- Adm (adrenomedullin)
- Myo7a (myosin VIIA)
- Crim1 (cysteine rich transmembrane BMP regulator 1)
- Lamc2 (laminin, gamma 2)
- Plod3 (procollagen-lysine, 2-oxoglutarate 5-dioxygenase 3)
- Lama5 (laminin, alpha 5)
